Organism: Xenopus laevis
Source: Gene Ontology annotations
Aspect: biological process
Evidence codes: ISS sequence or structural similarity

Genes annotated directly (1):
- naa50.S (N(alpha)-acetyltransferase 50, NatE catalytic subunit S homeolog): acts upstream of or within, ISS

GO term: mitotic sister chromatid cohesion, centromeric
The cell cycle process in which centromeres of sister chromatids are joined during mitosis.
Identifier: GO:0071962
Synonyms: centromeric mitotic sister chromatin cohesion; mitotic sister chromatid cohesion at centromere; sister chromatid cohesion at centromere at mitosis
Parent terms: is a mitotic sister chromatid cohesion; is a centromeric sister chromatid cohesion
